# protein disulfide isomerase activity

Organism: Homo sapiens
Source: Gene Ontology annotations
Aspect: molecular function
Evidence codes: EXP inferred from experiment; IBA biological aspect of ancestor; IDA direct assay; IEA electronic annotation; IKR key residues; ISS sequence or structural similarity; TAS traceable author statement

Catalysis of the rearrangement of both intrachain and interchain disulfide bonds in proteins.

Genes annotated directly (19):
- ERP44 (endoplasmic reticulum protein 44): enables, IDA PMID:11847130; IBA
- TXNDC5 (thioredoxin domain containing 5): enables, IEA; ISS; IBA
- ITGB3 (integrin subunit beta 3): enables, IDA PMID:12204115; IDA PMID:15466936
- P4HB (prolyl 4-hydroxylase subunit beta): enables, IDA PMID:15225124; EXP PMID:15720785; IDA PMID:21091435; TAS PMID:2846539; 3 more
- ENOX1 (ecto-NOX disulfide-thiol exchanger 1): enables, IDA PMID:19055324
- GLRX2 (glutaredoxin 2): enables, TAS PMID:11297543; TAS PMID:11397793
- PDIA2 (protein disulfide isomerase family A member 2): enables, TAS PMID:8561901
- CRELD2 (CRELD disulfide isomerase 2): enables, IEA; ISS
- TMX3 (thioredoxin related transmembrane protein 3): enables, EXP PMID:15623505; IEA
- PDILT (protein disulfide isomerase like, testis expressed): enables, IEA
- CRELD1 (CRELD disulfide isomerase 1): enables, IEA; ISS
- PDIA6 (protein disulfide isomerase family A member 6): enables, EXP PMID:15466936; TAS PMID:7590364; IEA
- GPX8 (glutathione peroxidase 8 (putative)): enables, IEA
- PDIA4 (protein disulfide isomerase family A member 4): enables, IEA; ISS; IBA
- QSOX1 (quiescin sulfhydryl oxidase 1): enables, IDA PMID:17331072; IDA PMID:18393449; IBA
- PDIA3 (protein disulfide isomerase family A member 3): enables, EXP PMID:27897272; EXP PMID:7487104; TAS PMID:8624847; IEA; 1 more
- GPX7 (glutathione peroxidase 7): enables, IEA
- TMX1 (thioredoxin related transmembrane protein 1): enables, EXP PMID:22228764; IDA PMID:29932915; IEA
- PDIA5 (protein disulfide isomerase family A member 5): enables, IDA PMID:14627699; TAS PMID:7556671; IEA; IBA

Shown not to apply (3):
- PDIA2 : enables, IBA
- ERP27 (endoplasmic reticulum protein 27): enables, IBA
- ERP29 (endoplasmic reticulum protein 29): enables, IKR PMID:9738895

Identifier: GO:0003756
Synonyms: disulphide bond formation; protein disulfide-isomerase; protein disulphide isomerase activity; protein thiol-disulfide exchange; protein thiol-disulphide exchange
Parent terms: is a intramolecular oxidoreductase activity, transposing S-S bonds; is a catalytic activity, acting on a protein
